Factor: NKRF (NFKB repressing factor)
Species: Homo sapiens
Database: ChIP-Atlas target genes
Method: ChIP-seq peaks within 5 kb of the transcription start site, averaged over public experiments; at most 1,000 genes are listed

Genes ranked by mean peak score (1000):
UTP20 MTRNR2L1 NPAS4 TRMT1 NACC1 QTRT1 METTL1 EEF1AKMT3 CYP27B1 MTFR2 RBM19 CRNKL1 CFAP61 RUMY3 CCNG2 NUF2 KLHL18 KIF9 SRGAP2 RUMY1 RRP12 SRGAP2C RUMY2 FBXO5 DNAAF8
ANKS3 NEK2 TTC27 UTP25 PSME3 FANCD2 RRP15 MCM7 AP4M1 CDK7 KIF20A BRD8 SHC1 CKS1B SGO1 CDC6 MIS18A IQGAP3 NME1-NME2 NME1 CCNB1 RRM2 BIRC5 CCDC86 CCT2
UNG ALKBH2 GRWD1 RAD51 CCNA2 HSP90AB1 SRGAP2B RUMY4 EXO1 SMYD5 SNRPD2 QPCTL WDR74 URB1 TICRR DZIP3 CIP2A KLF1 GCDH SUMF1 TROAP SCFD2 WDR4 SHCBP1 CDC25A
INTS7 DTL MTRNR2L2 MSH3 DHFR RAD54L BUB1B MRPL27 EME1 ESCO2 GPATCH4 TRIP13 BRD9 USP2 POU2F1 CCNB2 WASHC2A FANCI WASHC2C AURKB VPS33A VARS1 SASS6 NOL8 CENPP
ACTR6 MATCAP2 ANLN DHX37 BRI3BP STIL SLX1B SLX1A BOLA2B BOLA2 RTBDN NUDT15 PRCP DDIAS BOLA2-SMG1P6 PLK4 POLR2K FBXO43 VPS35 SKA3 MRPL57 SPCS1 GLT8D1 RABL2B ULK4
SLC12A9 IREB2 NOL6 ZFPL1 CATSPERH CDCA5 NCAPH NUP214 NOP16 HIGD2A CKAP2L WDR46 PFDN6 LTV1 IPO4 FBXW9 SMC2 DLGAP5 UFD1 CDC45 XRCC2 POLR3D BLM NUDT2 KIF24
FDX2 MAD2L1 RABL2A RPSA UBE2C KIF2C SKA1 DYRK1B NEIL3 TRAIP NLE1 C16orf46 DUS3L SUPV3L1 ZNF593 C1orf232 EBNA1BP2 CFAP57 UBXN11 SULT1A4 SULT1A3 CEP135 LZTFL1 TOMM40 PPAN-P2RY11
PPAN ANGPTL6 CENPM PPIL2 ZNF331 RDH5 ITGA7 BLOC1S1 RTN4RL1 DPH1 TRUB2 COQ4 TMEM248 DDX21 POLQ HSPBP1 BRSK1 POLR2J3 EDC3 ATP6V0D1 AGRP ZGRF1 LARP7 FRG2C SNRPE
RPUSD4 SIRAL1 DPH2 ATP6V0B KIFC1 WDR62 THAP8 BRCA1 KIF15 KIAA1143 RRS1 PBK ADHFE1 MRPS28 KLF16 MCM10 SPNS1 E2F3 GATB FASTKD4 PHB2 POC5 CENPS-CORT CENPS GPATCH3
GTSE1 CDK1 HCFC2 GLT8D2 CDC20 FAM111A MND1 FKBP1A HEXA RNF40 CFAP119 KRI1 CDKN2D PAK1IP1 C6orf52 DERL3 TTK CDC25C NEMP1 KIF18B KAT2B TWNK MRPL43 PMS2 DNAH7
AIMP2 PNO1 HTR5A NEU1 SMTN TAF13 NAT10 FKBP3 FANCM CENPW UTP15 ANKRA2 CEP55 RFC3 KAT5 ECSIT DDX49 COPE THADA SLC19A1 TMEM186 PMM2 SPATA25 NEURL2 CTSA
IMP4 VMA22 RECQL4 LRRC14 MARCHF8 TRAPPC6A BLOC1S3 AGFG2 DDX42 CCDC47 ARHGAP11A-SCG5 ARHGAP11A NCLN TIMM44 OIP5 NUSAP1 CYB561D1 GTF3C4 DDX31 DCAF4 TFB2M CNST MRM1 LARS2 SH3GL1
CHAF1A SGO2 MCOLN1 COMMD4 PISD TRMO HEATR1 ACOX3 CFAP298-TCP10L CFAP298 PPIH ZNF778 REXO5 ERI2 MOK NAGPA ZNF497 HROB MZF1 MRPS18B RPP40 CPEB4 RPS29 GGH HMGB2
KPNA2 CDC37 KICS2 PIGU UBFD1 EARS2 GNL2 ENDOV CFAP299 CCDC116 MXD3 COMMD9 CCDC150 MTRNR2L8 PNPT1 CEP162 RAD9A KDM5B WFDC3 DNTTIP1 OGDH PUS1 EXOSC5 BCKDHA ODF2
KIF23 PACRGL ASPM AUNIP DYNLL1 MDN1 NOL7 CFAP410 SLC39A6 MKI67 CDCA8 AIRIM MED25 FUZ TMED5 CCDC18 SMC4 IFT80 HAGH FAHD1 ZSWIM9 NDUFA2 LIG1 IK RBM28
TTC16 PTRH1 POC1A RAD51AP1 FERRY3 CSNK1G1 HMGB1 PUM3 AP3D1 KNL1 PDSS1 CEP43 GTPBP6 GFM1 DIAPH3 DBF4B TEKT2 ADPRS SSBP1 CENPF LARP4 FAM186A ZNF202 MRPL1 LYRM4
FARS2 TRMT6 MCM8 ZBTB9 ZBED11 DHDDS TRIP12 TFIP11 FBXO36 CRKL MFSD1 DNA2 ZNF688 ZWILCH RPL4 PEPD CRCP H4C2 H3C2 INO80 CNOT4 ABCF1 TMEM208 TIMELESS FBXL9P
NUP35 ASF1B TEDC1 CRIP1 BCAS3 TTF2 PPIL4 PBRM1 GNL3 GTPBP10 LIN28A UGGT1 DHODH AP5Z1 PWP1 PAQR4 KREMEN2 ESPL1 DHX33 FRG2 FAM161A MED20 BYSL SECISBP2 OSGEP
COG7 APEX1 ANAPC10 ABCE1 DPP3 PARG DEPDC1 MRPS15 GAR1 NOPCHAP1 TRIP4 CENPN C6orf89 SPC24 TDP1 RHEBL1 LSM12 G6PC3 EFCAB11 PRKAR1B PARPBP NUP37 H2AC4 MRTO4 EMC1
HJURP NDUFAF6 CCNE2 CENPH URB2 TAF5L PPIL1 TOM1L2 DRC3 MAP3K7 YIPF3 POLR1C KCNAB2 BMS1 RIMOC1 PCNT C21orf58 CLSPN STK11IP AKR1A1 TADA2B KNOP1 IQCK CFAP184 RPIA
PPP1R13L POLR1G SHQ1 SYNJ1 RRP9 PARP3 HSPA9 AXDND1 RER1 MORN1 PPRC1 KIF1C INCA1 LRP8 CSTF1 AURKA TAF4B ZAR1L TTC4 BRCA2 RCCD1 DDX19A CARS1 MCRS1 PABPC1
ATP6V1H NCAPG ANKRD42 SLC25A26 TOM1 CENPE TONSL FARSA CALR WDR36 LOC102724652 CRYAA RAD18 POLR1B REEP6 PCSK4 LSG1 DUX4 MYBBP1A MPHOSPH10 MCEE KCTD9 CDCA2 PCOTH MIPEP
ATP5MC1 TOMM22 PLK3 RTF1 ATAD5 FLAD1 LZTR1 GMNN VMP1 PTRH2 UBN2 CCDC146 ZNHIT6 ZNF529 DOLPP1 PLK1 H3C15 H3C14 H2AC19 H2AC18 PRPF38A ORC1 MAK16 TMEM150A KIF11
NUP107 UBR3 METTL5 SF3A1 CCDC157 WIPI1 PEX19 IFT172 FANCF STMN3 RTEL1 RNASEH2A PRDX2 SPC25 VRK1 RPUSD1 CHTF18 BAG6 APOM RANGAP1 MARS2 PRMT1 NOLC1 MTHFR CLCN6
WDR3 TRIM37 GDAP2 CAD AP3M1 ADK RPUSD2 CCDC32 GLRX5 UTP6 ZNG1E AEN THBS3 MTX1 EIF3CL EIF3C MEA1 KLHDC3 TTF1 CFAP77 MMUT CENPQ SLC39A11 INKA2 DDX20
DIMT1 USP20 LENG1 C9orf78 HASPIN SETD4 LONP1 CATSPERD FZR1 SKIC2 NELFE EHD1 INPP5K FRAT2 FBXL13 ARMC10 TSFM TIAL1 SLF1 KIAA0825 MYBL2 VPS26B TOR1A NCAPD3 LTN1
MRPL24 GBA1 VAC14 RNF166 CTU2 COX14 ACOT7 EIF4EBP1 RCL1 NOL10 C19orf48P ATR MON1A NUCLEOLIN KLHDC4 SERP1 EIF2A PCNP SNRPC PITHD1 TCF19 CCHCR1 ITFG2 WDR81 UBIAD1
ZNF771 RUVBL1 NOM1 CMSS1 VTA1 RECQL NMBR GOLT1B WRN PURG ZNF165 QTRT2 DSCC1 CCDC191 ZBTB49 SIRT3 PSMD13 LYAR UBL5 FNTB SACK1D RPL23A RAB34 FAAP24 CEP89
UTP4 FARSB DERPC CHTF8 YIF1A TMEM151A PPIL3 NIF3L1 GTPBP4 TIMM23 GDAP1 GTF2H3 EIF2B1 ZNF530 POLR1F NOC4L DDX51 TSEN2 NHP2 TMEM129 TACC3 RABEPK DDX41 THOC3 INAFM2
RNMT MIMS1 VPS18 SFXN2 RRP1 ARL3 SNAPC5 PSMD14 ANAPC7 IARS1 TRMT5 TPX2 SLC38A6 DAXX NME7 BLZF1 DYNC2I1 ATG14 NEK4 BBS12 WARS2 NET1 TFPT PRPF31 DDX39A
BRMS1 B4GAT1 ZSCAN21 PPAT PAICS SUV39H2 VPS50 KTI12 HEPACAM2 CALCOCO1 SDAD1 IPMK CISD1 BBS5 FPGS SP4 B3GAT3 TRMT61A MVK RBKS NDC80 METTL4 BABAM2 ADAT1 WDR73
NMB MRPL3 CFDP1 TIGD2 IPO11 ITPA DDRGK1 SKA2 PRR11 ANAPC1 ZNF557 DDX47 LMTK2 RGPD2 RGPD1 NRAS NARS2 SPRYD4 RPS8 VPS11 SLC38A7 SLC7A5 GSTA4 DIP2A ATAD2
PFAS ADCK1 TSEN54 CASKIN2 LOC101928764 SNRPD1 NOP2 NUDT1 MTR MRM2 BIN3 ZFYVE1 SCAMP3 PDE8A SUGP2 RPAP1 NSUN6 MTF1 MECR ARMC6 SETD6 SRSF7 SNIP1 EIF2B3 DNALI1
COX10 NR1D1 TIMM10 RPF2 RSL1D1 WDR18 ZNF408 MRPS23 ARHGAP1 RPL5 METTL15 KIF18A DHX40 ATG101 SMG5 WBP1 INO80B WDHD1 SOCS4 HEATR3 MRPL17 RNASEH1 CNPY3 CHEK1 DOHH
TTC12 C2orf69 ZSWIM8 SLBP KCNK5 CHCHD1 YARS1 S100PBP CDIN1 ZNF701 TCTN2 TUBA1B NAGK ALG1 RPAIN NUP88 DHX34 ZNG1C LOC390877 GTF2F1 TSR1 SGSM2 RXYLT1 RPS16 HACL1
BTD RIOK1 FAM24B CAGE1 ATP6V1C1 SZT2 MED8 NTMT1 MED10 WASHC5 NSMCE2 TAF1A FAF1 TMEM87A GANC IQCH AAGAB SLC35A3 SLC35H1 ADSL SLC25A46 NASP SYS1 MRE11 CLPB
ANKRD49 PALB2 DCTN5 CLPTM1 RPS19 XPO5 POLH CTU1 TRIAP1 FIS1 TCTN1 URM1 ZNF888 TMEM9B ZNF367 PINX1 UFSP2 CFAP96 NIFK METTL13 DRC9 FAM76A YWHAG RBSN BBS1
LAMTOR5 UTP23 AAAS ZNHIT2 SKIC8 MRPS35 FAU DNAJC9 DDX10 RNH1 CFAP54 TOP3A SMCR8 LAMP1 TSN DHX9 POMZP3 RBM8A ZSCAN2 DUT SHOX2 RSRC1 ING2 CKS2 ELP1
ABITRAM TMEM231 SPG21 RNF121 LOC100133315 DCXR UBL7 NIP7 COG8 C12orf43 MLH1 EPM2AIP1 ZCCHC7 PPIP5K1 CKMT1B RFK REEP4 PKMYT1 THAP7 GUF1 SPEF1 RPS5 TBL3 RNF151 MRPS2
PIERCE1 ABCF2 WDR90 HBP1 OTUD6B EIF2D CD320 TBCB POLR2I OVOL3 ZNF594 ZNG1F TOP1 SPAAR CCDC34 ZNF565 ZNF146 IFT56 HARS2 HARS1 SPATA33 SLC35E1 SLC25A10 ROPN1L RBL2
